# PMC3303935 F1

Organism: Homo sapiens
Source: Enrichr library PFOCR Pathways 2023
Set type: genes read from a pathway figure of a published paper
Resource: https://pfocr.wikipathways.org/

Genes (15):
- CCL3 (C-C motif chemokine ligand 3)
- CCL5 (C-C motif chemokine ligand 5)
- CD14 (CD14 molecule)
- CXCL10 (C-X-C motif chemokine ligand 10)
- CXCL8 (C-X-C motif chemokine ligand 8)
- HMGB1 (high mobility group box 1)
- IRF3 (interferon regulatory factor 3)
- LTA (lymphotoxin alpha)
- MYD88 (MYD88 innate immune signal transduction adaptor)
- TLR2 (toll like receptor 2)
- TLR3 (toll like receptor 3)
- TLR4 (toll like receptor 4)
- TLR5 (toll like receptor 5)
- TLR7 (toll like receptor 7)
- TLR9 (toll like receptor 9)

Study: PMC3303935
